# WAY-313668

Organism: Homo sapiens
Source: Probes & Drugs

Targets (14):
- ALDH1A1 (aldehyde dehydrogenase 1 family member A1): biochemical pActivity 5.45
- CYP1A2 (cytochrome P450 family 1 subfamily A member 2): biochemical pActivity 4.85
- CYP2C19 (cytochrome P450 family 2 subfamily C member 19): biochemical pActivity 4.95
- CYP2C9 (cytochrome P450 family 2 subfamily C member 9): biochemical pActivity 4.85
- FFP: biochemical pActivity 4.7
- FTL (ferritin light chain): biochemical pActivity 4.35
- KDM4E (lysine demethylase 4E): biochemical pActivity 4.7
- KMT2A (lysine methyltransferase 2A): biochemical pActivity 4.4
- MAPT (microtubule associated protein tau): biochemical pActivity 4.45
- MEN1 (menin 1): biochemical pActivity 4.4
- PKM (pyruvate kinase M1/2): biochemical pActivity 4.8
- POLB (DNA polymerase beta): biochemical pActivity 6.65
- RORC (RAR related orphan receptor C): biochemical pActivity 4.45
- TGR: biochemical pActivity 5.55
